Phenotype: increased urine noradrenaline level
Species: Mus musculus
Database: Mouse Genome Informatics, Mammalian Phenotype annotations of single-gene genotypes
Description: an increased amount of noradrenaline in the urine compared to the normal state
Identifier: MP:0030772
Synonyms: increased urine norepinephrine level
Parent terms: is a increased noradrenaline level; is a increased urine catecholamine level

Genes whose perturbation gives this phenotype (1):
- Gnas (GNAS complex locus): Gnas<tm1Lsw>/Gnas<+> PMID:10712433
